# alcam

Organism: Homo sapiens
Source: Harmonizome dataset GeneRIF Biological Term Annotations
Set type: biological term
Association: gene-biological term associations from literature-supported statements describing functions of genes
Measurement: association by literature curation

activated leukocyte cell adhesion molecule. This gene encodes activated leukocyte cell adhesion molecule (ALCAM), also known as CD166 (cluster of differentiation 166), which is a member of a subfamily of immunoglobulin receptors with five immunoglobulin-like domains (VVC2C2C2) in the extracellular domain. This protein binds to T-cell differentiation antigene CD6, and is implicated in the processes of cell adhesion and migration. Multiple alternatively spliced transcript variants encoding different isoforms have been found. [provided by RefSeq, Aug 2011] (NCBI Entrez Gene Database, 214)

Genes (18):
- ADAM17 (ADAM metallopeptidase domain 17)
- ALCAM (activated leukocyte cell adhesion molecule)
- ARHGDIA (Rho GDP dissociation inhibitor alpha)
- CCR2 (C-C motif chemokine receptor 2)
- CDH1 (cadherin 1)
- CTNNB1 (catenin beta 1)
- EZR (ezrin)
- F11R (F11 receptor)
- HLA-A (major histocompatibility complex, class I, A)
- HLA-DRB1 (major histocompatibility complex, class II, DR beta 1)
- L1CAM (L1 cell adhesion molecule)
- MIR126 (microRNA 126)
- MIR214 (microRNA 214)
- NDRG2 (NDRG family member 2)
- PRKCA (protein kinase C alpha)
- SDCBP (syndecan binding protein)
- SETD5 (SET domain containing 5)
- TGFB1 (transforming growth factor beta 1)
